Organism: Homo sapiens
Source: GenCC gene-disease validity submissions

Genes (1):
- ABCC9 (ATP binding cassette subfamily C member 9): moderate (autosomal recessive, Ambry Genetics); limited (autosomal recessive, Labcorp Genetics (formerly Invitae)) PMID:31575858; strong (autosomal recessive, PanelApp Australia) PMID:31575858; moderate (autosomal recessive, G2P) PMID:31575858 PMID:38217872; 1 more

Disease: intellectual disability and myopathy syndrome
Identifier: MONDO:0859224
